# SERPINB5

Organism: Homo sapiens
Source: Harmonizome dataset Pathway Commons Protein-Protein Interactions
Set type: interacting protein
Association: protein-protein associations from low-throughput or high-throughput protein-protein interaction data
Measurement: association by data aggregation

serpin peptidase inhibitor, clade B (ovalbumin), member 5.  (NCBI Entrez Gene Database, 5268)

Genes (143):
- ISG15 (ISG15 ubiquitin like modifier)
- TYMP (thymidine phosphorylase)
- CALML3 (calmodulin like 3)
- KHDRBS3 (KH RNA binding domain containing, signal transduction associated 3)
- MSH2 (mutS homolog 2)
- DDX5 (DEAD-box helicase 5)
- TJP1 (tight junction protein 1)
- PRPF8 (pre-mRNA processing factor 8)
- BSG (basigin (Ok blood group))
- HDAC1 (histone deacetylase 1)
- IDE (insulin degrading enzyme)
- AAR2 (AAR2 splicing factor)
- SQSTM1 (sequestosome 1)
- MAD1L1 (mitotic arrest deficient 1 like 1)
- RANGAP1 (Ran GTPase activating protein 1)
- EZR (ezrin)
- IPO7 (importin 7)
- PKM (pyruvate kinase M1/2)
- NSUN2 (NOP2/Sun RNA methyltransferase 2)
- PKMYT1 (protein kinase, membrane associated tyrosine/threonine 1)
- SLX4 (SLX4 structure-specific endonuclease subunit)
- PPIA (peptidylprolyl isomerase A)
- AHCYL2 (adenosylhomocysteinase like 2)
- SUMO2 (small ubiquitin like modifier 2)
- MYH11 (myosin heavy chain 11)
- HSPB1 (heat shock protein family B (small) member 1)
- PRSS21 (serine protease 21)
- TRIM29 (tripartite motif containing 29)
- NUP50 (nucleoporin 50)
- IQGAP1 (IQ motif containing GTPase activating protein 1)
- ANXA4 (annexin A4)
- SNRNP200 (small nuclear ribonucleoprotein U5 subunit 200)
- PPL (periplakin)
- ESPL1 (extra spindle pole bodies like 1, separase)
- CPS1 (carbamoyl-phosphate synthase 1)
- CDC25C (cell division cycle 25C)
- PPP2R3A (protein phosphatase 2 regulatory subunit B''alpha)
- HP (haptoglobin)
- PRKCI (protein kinase C iota)
- PGAM5 (PGAM family member 5, mitochondrial serine/threonine protein phosphatase)
- IGHM (immunoglobulin heavy constant mu)
- PDLIM7 (PDZ and LIM domain 7)
- FOLR1 (folate receptor alpha)
- ERCC1 (ERCC excision repair 1, endonuclease non-catalytic subunit)
- ANXA8 (annexin A8)
- UBR5 (ubiquitin protein ligase E3 component n-recognin 5)
- CCNB2 (cyclin B2)
- ASPRV1 (aspartic peptidase retroviral like 1)
- CDK5 (cyclin dependent kinase 5)
- CCNB1 (cyclin B1)
- EFTUD2 (elongation factor Tu GTP binding domain containing 2)
- MKLN1 (muskelin 1)
- KPNA4 (karyopherin subunit alpha 4)
- GNAI2 (G protein subunit alpha i2)
- S100A8 (S100 calcium binding protein A8)
- HNRNPA1L2 (heterogeneous nuclear ribonucleoprotein A1 like 2)
- SNRNP40 (small nuclear ribonucleoprotein U5 subunit 40)
- UBC (ubiquitin C)
- TGM3 (transglutaminase 3)
- CA2 (carbonic anhydrase 2)
- CDK1 (cyclin dependent kinase 1)
- GDI2 (GDP dissociation inhibitor 2)
- ANAPC7 (anaphase promoting complex subunit 7)
- CKS1B (CDC28 protein kinase regulatory subunit 1B)
- CAPZA2 (capping actin protein of muscle Z-line subunit alpha 2)
- ARF4 (ARF GTPase 4)
- CDC27 (cell division cycle 27)
- KPNA1 (karyopherin subunit alpha 1)
- CAND1 (cullin associated and neddylation dissociated 1)
- CALML5 (calmodulin like 5)
- SPRR2A (small proline rich protein 2A)
- NEXN (nexilin F-actin binding protein)
- HNRNPA1 (heterogeneous nuclear ribonucleoprotein A1)
- CKS2 (CDC28 protein kinase regulatory subunit 2)
- ALB (albumin)
- FABP5 (fatty acid binding protein 5)
- UCHL5 (ubiquitin C-terminal hydrolase L5)
- MISP (mitotic spindle positioning)
- MAGED1 (MAGE family member D1)
- DNAJB6 (DnaJ heat shock protein family (Hsp40) member B6)
- DCAF1 (DDB1 and CUL4 associated factor 1)
- SLC25A13 (solute carrier family 25 member 13)
- WEE1 (WEE1 G2 checkpoint kinase)
- SERPINA1 (serpin family A member 1)
- AHCYL1 (adenosylhomocysteinase like 1)
- CDK17 (cyclin dependent kinase 17)
- SVIL (supervillin)
- TMOD3 (tropomodulin 3)
- SKP1 (S-phase kinase associated protein 1)
- WWOX (WW domain containing oxidoreductase)
- F7 (coagulation factor VII)
- COPG1 (coat protein complex I subunit gamma 1)
- NCAPD3 (non-SMC condensin II complex subunit D3)
- IGLC1 (immunoglobulin lambda constant 1)
- PPP1R12A (protein phosphatase 1 regulatory subunit 12A)
- SLX4IP (SLX4 interacting protein)
- TF (transferrin)
- GNB1 (G protein subunit beta 1)
- ANAPC1 (anaphase promoting complex subunit 1)
- DSC1 (desmocollin 1)
- DYNC1H1 (dynein cytoplasmic 1 heavy chain 1)
- SPRR2E (small proline rich protein 2E)
- ANXA8L1 (annexin A8 like 1)
- SPTBN2 (spectrin beta, non-erythrocytic 2)
- CDKN1B (cyclin dependent kinase inhibitor 1B)
- IGHA1 (immunoglobulin heavy constant alpha 1)
- SSBP1 (single stranded DNA binding protein 1)
- HNRNPU (heterogeneous nuclear ribonucleoprotein U)
- TIMM44 (translocase of inner mitochondrial membrane 44)
- MYO1C (myosin IC)
- UBE2O (ubiquitin conjugating enzyme E2 O)
- IGKV1-5 (immunoglobulin kappa variable 1-5)
- SERPINB4 (serpin family B member 4)
- GNB2 (G protein subunit beta 2)
- ZYX (zyxin)
- PALM2AKAP2 (PALM2 and AKAP2 fusion)
- RANBP9 (RAN binding protein 9)
- ATG7 (autophagy related 7)
- FLG (filaggrin)
- KRT4 (keratin 4)
- CDC23 (cell division cycle 23)
- KPNA3 (karyopherin subunit alpha 3)
- FBXO32 (F-box protein 32)
- CDSN (corneodesmosin)
- SPECC1 (sperm antigen with calponin homology and coiled-coil domains 1)
- ACTR3 (actin related protein 3)
- ANAPC4 (anaphase promoting complex subunit 4)
- SKP2 (S-phase kinase associated protein 2)
- NUP153 (nucleoporin 153)
- EIF4A1 (eukaryotic translation initiation factor 4A1)
- SPRR2B (small proline rich protein 2B)
- PPP1CA (protein phosphatase 1 catalytic subunit alpha)
- KEAP1 (kelch like ECH associated protein 1)
- ANAPC2 (anaphase promoting complex subunit 2)
- KIF24 (kinesin family member 24)
- PHGDH (phosphoglycerate dehydrogenase)
- CCNO (cyclin O)
- ERCC4 (ERCC excision repair 4, endonuclease catalytic subunit)
- GNB4 (G protein subunit beta 4)
- PGK1 (phosphoglycerate kinase 1)
- CDKN1C (cyclin dependent kinase inhibitor 1C)
- CCNA2 (cyclin A2)
- CORO1C (coronin 1C)

Link: http://www.ncbi.nlm.nih.gov/gene/5268
